Organism: Homo sapiens
Source: miEAA, miRTarBase mature

microRNAs (2):
hsa-miR-16-5p hsa-miR-26b-5p

microRNA set: GSTT2B
